Transcription factor: SP2 (Sp2 transcription factor) (part 4 of 7)
Species: Homo sapiens
Database: UniBind robust binding sites
Method: ChIP-seq peaks with a well-placed motif match, within 1000 bases of a transcription start site; from most of the collection's experiments

Genes with a site, most supported first, continued:
NPTX2, ENSG00000288889, ARPC1A, ENSG00000284292, LOC105375421, ARPC1B, PDAP1, BUD31, PTCD1, CPSF4, ATP5MF, ATP5MF-PTCD1, TRIM4, ZKSCAN1, MBLAC1, AC073842.2, TRAPPC14, ZCWPW1, MEPCE, PPP1R35, PPP1R35-AS1, TSC22D4, ACTL6B, GNB2, POP7,
SLC12A9, SLC12A9-AS1, SRRT, AP1S1, VGF, PLOD3, ZNHIT1, POLR2J, FBXL13, ARMC10, NAMPT, NAMPT-AS1, CCDC71L, CBLL1, CBLL1-AS1, PNPLA8, DNAJB9, THAP5, DOCK4, ZNF277, IFRD1, LOC128031837, ENSG00000288640, TES, LSM8,
WNT16, AASS, ENSG00000234418, WASL, WASL-DT, POT1, ENSG00000224897, GCC1, RBM28, RNU7-27P, TNPO3, TPI1P2, AHCYL2, LOC105375501, ENSG00000290319, UBE2H, ENSG00000244036, KLHDC10, CEP41, AKR1B1, AGBL3, CYREN, AC083862.3, STMP1, SLC13A4,
MTPN, FMC1, FMC1-LUC7L2, KLRG2, MKRN1, MRPS33, CASP2, ENSG00000231840, ZYX, FAM131B-AS2, TPK1, EZH2, ZNF282, LOC155060, KRABD3, ZNF862, ATP6V0E2, ATP6V0E2-AS1, LOC728743, KCNH2, ABCF2, ABCF2-H2BK1, CHPF2, NUB1, XRCC2,
EN2, EN2-DT, RNF32, RNF32-DT, LMBR1, UBE3C, DNAJB6, NCAPG2, ESYT2, DYNC2I1, ERICH1, ARHGEF10, TNKS, ENSG00000253695, PINX1, FDFT1, AC069185.1, PCM1, ASAH1, ENSG00000245281, NAT1, INTS10, NUDT18, REEP4, POLR3D,
MIR320A, CCAR2, BIN3, CHMP7, LOXL2-AS1, PPP2R2A, DPYSL2, EPHX2, ELP3, FBXO16, EXTL3, INTS9, HMBOX1, KIF13B, SARAF, AC044849.1, DCTN6, DCTN6-DT, UBXN8, PPP2CB, MAK16, ZNF703, ERLIN2, LOC102723701, BRF2,
EIF4EBP1, ASH2L, PLPP5, LETM2, FGFR1, ADAM9, TM2D2, GOLGA7, GINS4, KAT6A, AP3M2, AC103724.3, POLB, VDAC3, THAP1, ENSG00000286837, SPIDR, MCM4, PRKDC, UBE2V2, PCMTD1, ENSG00000228801, RB1CC1, ENSG00000288818, ATP6V1H,
TCEA1, CHCHD7, PLAG1, SDCBP, ASPH, MIR4470, GGH, MTFR1, ADHFE1, ENSG00000285791, AC009879.4, MYBL1, VCPIP1, C8orf44-SGK3, SGK3, ENSG00000245910, LACTB2, XKR9, ENSG00000285579, TERF1, RDH10, RPL7, UBE2W, ENSG00000258677, ENSG00000286113,
GDAP1, AC103952.1, ZC2HC1A, ENSG00000286675, MRPS28, AC012533.1, IMPA1, WWP1, RMDN1, CPNE3, OSGIN2, NBN, TRIQK, PDP1, DPY19L4, INTS8, NDUFAF6, CCNE2, TP53INP1, MTERF3, PTDSS1, SDC2, MTDH, AP002982.2, RPL30,
ENSG00000288752, POP1, RIDA, OSR2, AC016877.3, VPS13B, VPS13B-DT, POLR2K, RNF19A, ANKRD46, PABPC1, ZNF706, RRM2B, ENSG00000246263, UBR5, KLF10, LOC101927245, ENSG00000253320, ATP6V1C1, AP003550.1, SLC25A32, DCAF13, EIF3E, EMC2, NUDCD1,
ENY2, EBAG9, EBAG9UORF, EIF3H, UTP23, RAD21, RAD21-AS1, MIR3610, MED30, ENPP2, TAF2, AP005717.2, DSCC1, DEPTOR, ENSG00000245330, COL14A1, DERL1, TBC1D31, C8orf76, ZHX1, ATAD2, NTAQ1, FAM91A1, RNF139, RNF139-DT,
NDUFB9, TATDN1, SQLE, SQLE-DT, NSMCE2, WASHC5, TRIB1, MYC, CYRIB, ENSG00000253720, PHF20L1, NDRG1, ST3GAL1, ENSG00000261220, ENSG00000289050, AC083843.2, ENSG00000289405, CHRAC1, DENND3, DENND3-AS1, LINC00051, JRK, MINCR, ENSG00000181135, PUF60,
ENSG00000287222, GPAA1, CYC1, DGAT1, ADCK5, CPSF1, AC233992.3, PPP1R16A, RECQL4, LRRC14, C8orf82, COMMD5, C8orf33, PUM3, ENSG00000289552, RFX3, ENSG00000232104, ENSG00000288963, CDC37L1, CDC37L1-DT, RIC1, INCR1, BRD10, MIR4665, UHRF2,
GLDC, MAHAC, KDM4C, TTC39B, SNAPC3, PSIP1, CCDC171, FOCAD, FOCAD-AS1, MTAP, ENSG00000264545, PLAA, ACO1, TZMP1, NDUFB6, CHMP5, BAG1, NFX1, UBAP2, RN7SKP114, ENSG00000288949, DCAF12, MYORG, DNAI1, FAM219A,
ENHO, DCTN3, SIGMAR1, LOC730098, AL162231.2, ENSG00000261215, FANCG, ATOSB, UNC13B, GBA2, RGP1, GNE, AL512604.3, EBLN3P, ZCCHC7, LOC105376034, ZBTB5, POLR1E, TOMM5, ENSG00000256966, DCAF10, SLC25A51, ALDH1B1, PABIR1, C9orf40,
ENSG00000203321, CEP78, ENSG00000289440, PSAT1, TLE4, TLE1, TLE1-DT, KIF27, NAA35, ISCA1, TUT7, CDK20, CKS2, NFIL3, SPTLC1, IARS1, IPPK, CARD19, LOC101927993, ENSG00000289031, AOPEP, AL157936.1, ENSG00000158169, PTCH1, ERCC6L2-AS1,
ERCC6L2, CDC14B, ZNF782, CTSV, AL590705.1, ENSG00000254483, SUGT1P4-STRA6LP, TRMO, AL499604.1, NANS, TBC1D2, TGFBR1, ERP44, INVS, TEX10, ZNF189, MRPL50, RAD23B, ELP1, ABITRAM, CTNNAL1, PALM2AKAP2, PTGR1, DNAJC25, DNAJC25-GNG10,
LRRC37A5P, UGCG, SUSD1, ENSG00000225513, HSDL2, SNX30, SNX30-DT, FKBP15, SLC31A1, PRPF4, CDC26, WDR31, ALAD, POLE3, C9orf43, RGS3, KIF12, AKNA, WHRN, ATP6V1G1, CDK5RAP2, FBXW2, B3GALT9, PHF19, C5,
RAB14, STOM, LOC102723324, TTLL11, NDUFA8, MORN5, LHX6, PDCL, ZBTB26, RPL35, ARPC5L, ENSG00000289285, GOLGA1, RABEPK, MAPKAP1, ZBTB34, LRSAM1, RPL12, TOR2A, SH2D3C, CDK9, MIR3960, MIR2861, FPGS, AL360268.1,
PTGES2, PTGES2-DT, BBLN, GOLGA2, SWI5, TRUB2, COQ4, URM1, ODF2, GLE1, DYNC2I2, ZER1, TBC1D13, ENDOG, SPOUT1, NUP188, DOLK, MIGA2, CRAT, PTPA, ENSG00000204055, NTMT1, ASB6, TOR1B, TOR1A,
C9orf78, USP20, GPR107, ENSG00000289226, FUBP3, EXOSC2, UCK1, SETX, GTF3C4, DDX31, AK8, SPACA9, TSC1, GFI1B, MIR548AW, RALGDS, SURF6, MED22, SURF1, SURF2, SURF4, STKLD1, CACFD1, SLC2A6, SARDH,
VAV2, BRD3OS, BRD3, WDR5, ENSG00000273249, COL5A1, CAMSAP1, ENSG00000238058, LINC02846, TMEM250, QSOX2, PMPCA, ENTR1, SEC16A, C9orf163, NOTCH1, NALT1, MIR4674, AGPAT2, TMEM141, ENSG00000272896, ENSG00000272679, TRAF2, MIR4479, ENSG00000148362,
MAN1B1, MAN1B1-DT, SSNA1, ANAPC2, RNF229, NELFB, EXD3, NOXA1, ENTPD8, NSMF, PNPLA7, MRPL41, ZMYND19, EHMT1, ARRDC1-AS1, GTPBP6, AKAP17A, MID1, TCEANC, OFD1, TRAPPC2, MOSPD2, FANCB, CLTRN, ENSG00000285602,
CA5BP1, AP1S2, SYAP1, RBBP7, PHKA2, ENSG00000286724, BCLAF3, EIF1AX, SMS, PRDX4, ACOT9, SAT1, SAT1-DT, LOC127933115, CXorf58, APOO, KLHL15, EIF2S3, PDK3, POLA1, GK, DYNLT3, RPGR, CXorf38, MED14,
ENSG00000234636, USP9X, MAOA, FUNDC1, KRABD4, JADE3, ENSG00000288759, UBA1, USP11, ARAF, ENSG00000289890, TIMP1, ZNF630, AC244636.3, FTSJ1, PORCN, PORCN-DT, TBC1D25, RBM3, AC115618.1, WDR13, SUV39H1, SLC35A2, PIM2, TFE3,
PRAF2, WDR45, ENSG00000288053, MAGIX, PRICKLE3, SYP, CCDC22, USP27X-DT, USP27X, MAGED1, SMC1A, RIBC1, HSD17B10, HUWE1, PHF8, WNK3, APEX2, VCF2, MAGEH1, MIR4536-2, MIR4536-1, SPIN2B, AL022157.1, SPIN4, EDA2R,
YIPF6, ENSG00000289038, EFNB1, PJA1, KIF4A, PDZD11, LOC105373244, DLG3, DLG3-AS1, SNX12, ZMYM3, TAF1, OGT, RTL5, PIN4, ERCC6L, MAGT1, ATP7A, ENSG00000248503, TAF9B, BRWD3, LOC124905202, CSTF2, TRMT2B, CENPI,
TIMM8A, BEX5, ARMCX5, ARMCX5-GPRASP2, ENSG00000288597, TMSB15B, ENSG00000231728, SLC25A53, FAM199X, TBC1D8B, MORC4, PRPS1, ACSL4, ENSG00000289365, DANT2, WDR44, ZCCHC12, SLC25A5, SLC25A5-AS1, UBE2A, RPL39, LOC107985694, UPF3B, RNF113A, NDUFA1,
LAMP2, CUL4B, MCTS1, MEMO1P4, XIAP, ZDHHC9, BCORL1, SLC25A14, FIRRE, GPC3, PHF6, PABIR3, PABIR2, RTL8C, RTL8A, SMIM10L2B, SMIM10L2A, MMGT1, SLC9A6, HTATSF1, ATP11C, EOLA1-DT, EOLA2, EOLA2-DT, MTM1,
ENSG00000063587, DUSP9, BCAP31, NAA10, RENBP, HCFC1, FLNA, EMD, RPL10, DNASE1L1, LAGE3, SLC10A3, FAM3A, G6PD, IKBKG, DKC1, SPRY3, TMLHE, LINC01409, ENSG00000291215, ENSG00000225880, LINC01128, ENSG00000230021, AL645608.2, SAMD11,
KLHL17, PLEKHN1, AL645608.1, AGRN, RNF223, ACAP3, PUSL1, MXRA8, AURKAIP1, ANKRD65, SSU72, SSU72-AS1, CDK11B, FO704657.1, SLC35E2B, ENSG00000290854, NADK, GNB1, GNB1-DT, PRKCZ, PRKCZ-DT, LOC124903824, PLCH2, PRXL2B, ENSG00000289610,
PRDM16-DT, PRDM16, ARHGEF16, TP73, LRRC47, RNF207, ENSG00000226944, ICMT, ICMT-DT, HES2, PLEKHG5, THAP3, DNAJC11, GPR157, H6PD, PIK3CD, RBP7, KIF1B, DISP3, FBXO6, TMEM51, TMEM51-AS1, FHAD1, CASP9, DNAJC16,
SPEN, SPEN-AS1, HSPB7, CLCNKB, FAM131C, EPHA2, CROCCP3, RNU1-1, AL137802.2, ENSG00000285853, LINC01783, RNU1-6P, NBPF1, LINC03126, RNU1-5P, ATP13A2, ENSG00000288636, ARHGEF10L, ENSG00000280222, ENSG00000158747, HTR6, TMCO4, CAMK2N1, FAM43B, CDA,
PINK1, MIR6084, RAP1GAP, USP48, WNT4, ENSG00000285873, HTR1D, E2F2, ID3, LYPLA2, SRSF10, RCAN3, ENSG00000259984, TMEM50A, SELENON, PAQR7, ZNF593, UBXN11, ARID1A, GPATCH3, LOC105376892, AHDC1, PPP1R8, ENSG00000286433, THEMIS2,
SMPDL3B, EYA3, DNAJC8, PHACTR4, RCC1, SNHG3, TRNAU1AP, GMEB1, ENSG00000289291, LINC01778, FABP3, SERINC2, TINAGL1, ENSG00000229167, HCRTR1, ENSG00000290045, LCK, ENSG00000229259, ZBTB8A, SYNC, HPCA, ENSG00000278966, ZNF362, ENSG00000233246, GJB3,
C1orf216, AGO4, AGO1, AL139286.2, MIR6732, GNL2, AL513220.1, EPHA10, MANEAL, AKIRIN1, MACF1, PPIEL, NT5C1A, BMP8B, LOC101929536, LOC130932201, MYCL, RLF, ZFP69B, ZFP69B-DT, HIVEP3, RIMKLA, ZMYND12, PPCS, SLC2A1-DT,
EBNA1BP2, CFAP57, MIR6733, AL139289.3, ELOVL1, ENSG00000288772, HYI, HYI-AS1, ARTN, B4GALT2, DMAP1, RNF220, RPS8, SNORD46, AL592166.1, SNORD55, PLK3, MAST2, FAAH, MOB3C, ATPAF1, EFCAB14, CYP4X1, CMPK1, BEND5,
DMRTA2, AL049637.2, TTC39A, EPS15, RAB3B, TUT4, ZYG11A, USP24, PRKAA2, OMA1, AL035411.3, LINC02777, CYP2J2, C1orf87, TM2D1, DOCK7, DOCK7-DT, FOXD3, FOXD3-AS1, ALG6, PGM1, CACHD1, RAVER2, JAK1, LINC01359,
ENSG00000288804, AK4, DNAJC6, ENSG00000290094, LEPR, LEPROT, SLC35D1, SERBP1, LRRC7, AL353771.1, AL513166.1, LRRIQ3, FPGT, FPGT-TNNI3K, ST6GALNAC3, AK5, MIGA1, RNA5SP21, ADGRL2, TTLL7, ENSG00000289881, LPAR3, MCOLN2, MCOLN3, AC092807.3,
ODF2L, LMO4, GTF2B, AL596214.1, LRRC8C, LRRC8C-DT, ENSG00000271949, ENSG00000225446, LINC02609, ZNF644, CDC7, DIPK1A, DR1, ENSG00000223745, BCAR3, MIR760, AL049796.1, GCLM, ARHGAP29-AS1, ABCD3, AC118469.2, SLC44A3, SLC44A3-AS1, TLCD4, TLCD4-RWDD3,
PTBP2, DPYD, SLC71A1, ENSG00000288826, AC104506.1, NTNG1, ENSG00000289612, SLC25A24, AL359258.2, ENSG00000280186, PRPF38B, ENSG00000290126, TAF13, SYPL2, ATXN7L2, GSTM3, SLC6A17, KCNC4, SLC16A4, LAMTOR5, LAMTOR5-AS1, KCNA2, KCNA3, CEPT1, DRAM2,
INKA2, INKA2-AS1, LINC01750, ST7L, CAPZA1, MOV10, PHTF1, RSBN1, AL137856.1, CSDE1, VANGL1, SLC22A15, ATP1A1, CD58, IGSF3, PTGFRN, AL157904.1, SPAG17, LOC105378930, WARS2, WARS2-AS1, PHGDH, ZNF697, NOTCH2, SEC22B,
ENSG00000274642, EMBP1, AL592494.2, NBPF15, ENSG00000290121, RNVU1-2A, RNVU1-28, LINC01145, AC245014.1, NBPF20, GPHRA, NBPF25P, ENSG00000244619, RNVU1-6, ENSG00000233396, AC239799.2, NOTCH2NLA, LOC124904613, ENSG00000287978, NBPF12, CHD1L, GPHRB, NBPF11, RNVU1-1, RNVU1-2,
MIR6077, RNVU1-3, ENSG00000274020, ENSG00000285062, NOTCH2NLB, PDE4DIP, ENSG00000286185, NOTCH2NLC, LINC00869, ENSG00000206828, SV2A, MTMR11, PLEKHO1, RNU2-17P, MRPS21, TARS2, ECM1, ADAMTSL4, MIR4257, ENSG00000203804, ENSG00000289457, ENSA, LOC112268239, CERS2, ANXA9,
C1orf56, MLLT11, PI4KB, AL391069.3, AL391335.1, MRPL9, OAZ3, RORC, S100A10, S100A11, S100A1, S100A13, ILF2, NPR1, SLC27A3, JTB, JTB-DT, IL6R, ADAR, SHC1, CKS1B, DPM3, THBS3-AS1, MIR92B, GBA1,
ENTREP3, SCAMP3, CLK2, HCN3, GON4L, SYT11, RXFP4, ARHGEF2, ARHGEF2-AS2, LAMTOR2, NAXE, BCAN, ENSG00000272068, BCAN-AS2, NES, CRABP2, HDGF, NTRK1, LRRC71, ETV3, KIRREL1, CD1D, ENSG00000227295, DUSP23, SNHG28,
LOC124904434, DCAF8, DCAF8-DT, COPA, NCSTN, VANGL2, TSTD1, ENSG00000270149, KLHDC9, DEDD, ADAMTS4, SDHC, OLFML2B, HSD17B7, ALDH9A1, ENSG00000215838, UCK2, TMCO1, LOC112268276, AL596087.3, POU2F1, ENSG00000272205, CD247, AL359962.3, MPC2,
DCAF6, GPR161, FIRRM, METTL18, GORAB, GORAB-AS1, DNM3, PIGC, PRDX6, PRDX6-AS1, CACYBP, LOC105371622, KIAA0040, TOR1AIP2, ENSG00000230124, STX6, NMNAT2, C1orf21, C1orf21-DT, NIBAN1, RNF2, HMCN1, PTGS2, ENSG00000273129, KCNT2,
ZBTB41, ENSG00000290127, DENND1B, LHX9, ENSG00000229989, CAMSAP2, INAVA, PHLDA3, NAV1, SHISA4, RNPEP, ARL8A, SYT2, KDM5B, RABIF, ENSG00000288925, SOX13, AL592146.2, ETNK2, PIK3C2B, DSTYK, BLACAT1, SLC60A1, SLC45A3, RAB29,
RUMY1, SRGAP2, DYRK3, DYRK3-AS1, CD55, CR2, ENSG00000289071, CD34, LAMB3, G0S2, IRF6, ENSG00000289700, ENSG00000203706, HHAT, KCNH1, ENSG00000234233, NEK2, NEK2-DT, NENF, LOC105372906, ATF3, BATF3, PTPN14, KCTD3, GPATCH2,
SPATA17, RRP15, LYPLAL1, LYPLAL1-DT, SLC30A10, BPNT1, MARK1, MTARC2, MTARC1, ENSG00000286231, TAF1A, TAF1A-AS1, SUSD4, SEPTIN7P13, ENSG00000291068, CNIH3, CNIH3-AS2, ENAH, ENSG00000289602, SRP9, EPHX1, TMEM63A, LINC01703, PSEN2, ENSG00000288674,
CDC42BPA, WNT9A, GJC2, RHOU, RAB4A, RAB4A-AS1, RN7SKP276, NUP133, ENSG00000223635, URB2, TAF5L, C1orf198, ENSG00000223393, TRIM67, SPRTN, EXOC8, TSNAX, TSNAX-DT, TSNAX-DISC1, ENSG00000287856, PCNX2, ENSG00000251508, SLC35F3, LOC124904553, ENSG00000289057,
RBM34, ENSG00000289114, ERO1B, EDARADD, RGS7, LOC124904601, AL359764.2, SDCCAG8, CEP170, AKT3, CATSPERE, ENSG00000272195, SCCPDH, AHCTF1, TRIM58, ENSG00000226191, ENSG00000289367, ZNF692, ZNF692-DT, PGBD2, DIP2C, PFKFB3, SFMBT2, ITIH5, TAF3,
AL390294.1, CELF2, USP6NL, USP6NL-AS1, SEC61A2, CCDC3, OPTN, ENSG00000289266, PHYH, SEPHS1, ENSG00000289585, PRPF18, SUV39H2, ENSG00000272853, ACBD7, PTER, HACD1, STAM, STAM-DT, CACNB2, PLXDC2, LOC124902388, NEBL, ENSG00000231920, LINC02643,
MIR1915, SKIDA1, AL358780.1, MLLT10, BMI1, AL158211.3, PIP4K2A, MSRB2, ENSG00000286924, PTF1A, C10orf67, C10orf67-AS1, OTUD1, AL512603.2, MYO3A, GAD2, ODAD2, ENSG00000241621, MAP3K8, ENSG00000289874, ZEB1-AS1, ENSG00000233825, CCDC7, ENSG00000286409, NRP1,
PARD3, MIR4683, FZD8, ZNF248, ENSG00000236514, ZNF25, ZNF25-DT, ZNF33A, HSD17B7P2, ZNF33B, LOC105378268, ENSG00000259869, BMS1, RET, CSGALNACT2, CSGALNACT2-DT, RASGEF1A, ZNF485, CAP1P2, ZNF22-AS1, ZNF22, ALOX5, WASHC2C, ENSG00000290460, BMS1P1,
ENSG00000254929, MAPK8, ARHGAP22, SLC18A3, CHAT, WASHC2A, WASHC2EP, ASAH2B, AL589794.2, TFAM, BICC1, SLC16A9, CCDC6, RHOBTB1, LOC107984236, TMEM26, TMEM26-AS1, ARID5B, ADO, EGR2, JMJD1C-AS1, AC022387.2, COL13A1, MACROH2A2, PCBD1,
UNC5B-AS1, ECD, FAM149B1, USP54, AC073389.1, BMS1P4-AGAP5, GLUD1P3, BMS1P4, ENSG00000290737, SEC24C, LOC124902453, POFUT4, ENSG00000279689, CAMK2G, AP3M1, ZNF503, ZNF503-AS2, DLG5, POLR3A, AC012560.1, ZMIZ1-AS1, ZMIZ1, ENSG00000235924, ANXA11, PRXL2A,
TSPAN14, CDHR1, BMPR1A, AC067750.1, SNCG, GLUD1, NUTM2A-AS1, PAPSS2, ATAD1, CFL1P1, KLLN, MLDHR, STAMBPL1, PANK1, RPP30, PCGF5, HECTD2, FGFBP3, BTAF1, CYP26A1, HELLS, ALDH18A1, TCTN3, ENTPD1, ZNF518A,
AC021037.1, TM9SF3, PIK3AP1, LCOR, LOC112268065, RRP12, AL355490.2, MORN4, ZFYVE27, SFRP5, GOLGA7B, GOLGA7B-DT, LOXL4, PYROXD2, ERLIN1, CWF19L1, NDUFB8, ENSG00000255339, LZTS2, LBX1, POLL, DPCD, FBXW4, AC010789.2, OGA,
KCNIP2-AS1, KCNIP2, HPS6, PITX3, C10orf95-AS1, SLC68A1, BORCS7, ENSG00000270316, AL358790.1, NT5C2, INA, NEURL1, SH3PXD2A, GSTO1, XPNPEP1, SMC3, RBM20, PDCD4, ENSG00000203497, ADRA2A, GPAM, CASP7, NHLRC2, DCLRE1A, ADRB1,
AFAP1L2, ABLIM1, ATRNL1, GFRA1, LOC107984273, HSPA12A, SHTN1, AC023283.1, RAB11FIP2, CASC2, DENND10, SFXN4, RGS10, BAG3, INPP5F, NSMCE4A, HMX3, EEF1AKMT2, ENSG00000258539, BCCIP, UROS, FANK1, DOCK1, INSYN2A, MGMT,
EBF3, ENSG00000235010, AL451069.2, ENSG00000226900, ADGRA1, ENSG00000256925, UTF1, FUOM, IFITM2, ENSG00000288681, IFITM1, SIGIRR, RNH1, MIR210, MIR210HG, PHRF1, AP006621.4, PANO1, CD151, AP006621.1, POLR2L, DUSP8, IFITM10, CTSD, AC068580.1,
ENSG00000250644, IGF2, CDKN1C, SLC67A1, NAP1L4, FAM86GP, MIR4687, TAF10, TPP1, AC091564.6, ZNF215, AC087280.2, SYT9, TUB, DENND5A, ENSG00000289518, LINC02709, SBF2-AS1, SBF2, USP47, PARVA, LINC00958, RASSF10, ENSG00000254670, BMAL1,
ENSG00000290083, ENSG00000256206, PDE3B, PLEKHA7, OTOG, KCNC1, LDHC, PTPN5, NAV2, ENSG00000270607, HTATIP2, ENSG00000171714, LGR4, BDNF, ENSG00000281880, ENSG00000285283, WT1-AS, WT1, ENSG00000273677, ENSG00000278822, PRRG4, QSER1, CAPRIN1, LOC101929918, NAT10,
CD44, CD44-DT, SLC1A2, SLC1A2-AS2, PAMR1, FJX1, LDLRAD3, PRR5L, ALKBH3, ENSG00000246250, ALKBH3-AS1, AC087521.3, C11orf96, ACCS, EXT2, CHST1, PHF21A, MDK, CSTPP1, PACSIN3, ACP2, MIR4487, RTN4RL2, SLC43A1, SERPING1,
MIR130AHG, ZDHHC5, ENSG00000288788, FAM111A, FAM111A-DT, LOC100422399, DTX4, LINC02739, STX3, MRPL16, TMEM109, TMEM109-DT, LRRC10B, MIR4488, AP003559.1, LOC101927495, RAB3IL1, ASRGL1, AP003306.2, UBXN1, TEX54, CHRM1, PLAAT3, OTUB1, MACROD1,
VEGFB, AP001453.1, PRDX5, TRMT112, CCDC88B, LOC102723878, RASGRP2, PYGM, CDC42BPG, PPP2R5B, BATF2, CAPN1, CAPN1-AS1, SLC25A45, ENSG00000275948, AP000769.6, TALAM1, RNASEH2C, FIBP, SART1, GAL3ST3, PACS1, ENSG00000254762, RIN1, MRPL11,
SYT12, CLCF1, ENSG00000256514, RPS6KB2, PITPNM1, FAM86C2P, ALDH3B1, TCIRG1, ENSG00000289908, KMT5B, PPP6R3, FADD, NADSYN1, P2RY2, LOC124902709, ARHGEF17, ARHGEF17-AS1, P4HA3, P4HA3-AS1, ENSG00000255136, TPBGL, RPS3, SNORD15A, ENSG00000255326, TSKU-AS1,
ACER3, PAK1, AP003680.1, CLNS1A, NDUFC2, NDUFC2-KCTD14, NARS2, TENM4, FAM181B, RAB30, RAB30-DT, EED, ENSG00000288809, RAB38, SLC36A4, SMCO4, C11orf97, ENDOD1, ARHGAP42, ARHGAP42-AS1, CFAP300, TMEM123, TMEM123-DT, GUCY1A2, ELMOD1,
POGLUT3, ZC3H12C, FDX1, LAYN, ALG9, PIH1D2, NKAPD1, TIMM8B, SDHD, ENSG00000255292, PTS, NCAM1, DRD2, HTR3A, ZBTB16, BACE1, FXYD6, FXYD6-FXYD2, MPZL2, ENSG00000280032, TMEM25, TTC36-AS1, ARCN1, HMBS, ENSG00000289124,
ABCG4, MCAM, ENSG00000245385, USP2, USP2-AS1, OAF, TLCD5, ARHGEF12, UBASH3B, JHY, CLMP, GRAMD1B, SCN3B, ENSG00000255045, ESAM, ESAM-AS1, SLC37A2, PKNOX2, PKNOX2-DT, EI24, HYLS1, CDON, TIRAP, ST3GAL4, GSEC,
KCNJ5, KCNJ5-AS1, BARX2, PRDM10, PRDM10-DT, ZBTB44-DT, ZBTB44, NTM, GLB1L3, ENSG00000289399, GLB1L2, B3GAT1, B3GAT1-DT, B4GALNT3, RAD52, ERC1, AC004803.1, ENSG00000151067, ENSG00000291189, CRACR2A, ENSG00000283138, CCND2, ENSG00000285901, FGF23, DYRK4,
KCNA6, AC006063.4, CD9, TNFRSF1A, SCNN1A, TAPBPL, CD27-AS1, ENSG00000255966, CHD4, LPAR5, PIANP, GPR162, GNB3, TPI1, ENO2, ATN1, U47924.1, C1RL, C1RL-AS1, LOC100419928, FOXJ2, NECAP1, ENSG00000279865, FAM86FP, AC092745.5,
RIMKLB, PHC1, AC006581.2, LINC00612, A2M-AS1, ENSG00000214826, LOC374443, MAGOHB, STYK1, ETV6, MANSC1, DUSP16, GPR19, CDKN1B, HEBP1, HTR7P1, AC023790.2, H2AJ, ENSG00000289909, MGST1, PLEKHA5, AEBP2, ENSG00000256879, RECQL, GOLT1B,
SPX, KCNJ8, KRAS, AC022509.3, MRPS35, ENSG00000256377, KLHL42, MANSC4, PTHLH, FAR2, TMTC1, ENSG00000291250, SINHCAF, LINC02387, RESF1, ENSG00000255760, BICD1, BICD1-AS1, YARS2, AC087588.3, PKP2, ALG10B, CPNE8, KIF21A, ABCD2,
PRICKLE1, NELL2, DBX2, ENSG00000257319, PLEKHA8P1, ANO6, ENSG00000289229, ARID2, SCAF11, SLC38A1, SLC38A4-AS1, AMIGO2, HDAC7, VDR, COL2A1, ENSG00000269514, ADCY6, ADCY6-DT, CACNB3, DDX23, FKBP11, DDN, TUBA1A, DNAJC22, FAIM2,
RACGAP1, FAM186A, POU6F1, SMAGP, GALNT6, SCN8A, FIGNL2-DT, ACVRL1, NR4A1AS, IGFBP6, RARG, MYG1, MYG1-AS1, ENSG00000273658, PCBP2-OT1, HOXC11, HOXC10, ENSG00000251151, ENSG00000273049, HOXC9, HOXC5, LINC03234, LOC100240735, HNRNPA1, ENSG00000289154,
NFE2, AC079313.2, ZNF385A, ITGA5, OR10AE3P, ITGA7, RPS26, AC034102.3, ERBB3, RPL41, SMARCC2, AC073896.4, ANKRD52, SNORD59A, HSD17B6, PRIM1, NXPH4, KIF5A, DTX3, ARHGEF25, B4GALNT1, AGAP2, MARCHF9, CYP27B1, TSFM,
ATP23, SLC16A7, KICS2, ENSG00000243024, RASSF3, RASSF3-AS1, LINC02454, RPL21P18, TMBIM4, ENSG00000228144, ENSG00000225422, RAP1B, ENSG00000289173, CPSF6, CNOT2, PRANCR, FAABTP, CAPS2, PHLDA1, ENSG00000257839, ZDHHC17, PAWR, TMTC2, AC091214.1, SLC6A15,
KITLG, LOC105369885, POC1B-GALNT4, NUDT4, ENSG00000257252, SOCS2, SOCS2-AS1, CRADD, METAP2, NTN4, SNRPF, SNRPF-DT, AMDHD1, CCDC38, LTA4H, ELK3, CDK17, TMPO, TMPO-AS1, ANKS1B, AC078916.1, GAS2L3, ANO4, DRAM1, CHST11,
SLC41A2, CKAP4, TMEM263-DT, ISCU, ENSG00000257221, USP30, FOXN4, GIT2, IFT81, ATP2A2, ENSG00000289311, HVCN1, CUX2, ATXN2, ATXN2-AS, BRAP, ACAD10, NAA25, RASAL1, WSB2, VSIG10, SUDS3, LOC124903031, LOC105370024, HSPB8,
BICDL1, GCN1, AC004263.1, ENSG00000239881, SRSF9, CABP1, CABP1-DT, ENSG00000279001, P2RX7, KDM2B, ENSG00000256742, RHOF, AC084018.1, B3GNT4, CLIP1, ENSG00000289831, HIP1R, ENSG00000280138, PITPNM2, CCDC92, ZNF664, ENSG00000274874, UBC, MIR5188, STX2,
SFSWAP, ENSG00000279283, ENSG00000280287, P2RX2, ANKLE2, GOLGA3, ZNF26, GJA3, GJB2, EEF1AKMT1, XPO4, ZDHHC20, ENSG00000234685, ENSG00000262619, LOC124903134, SPATA13, ENSG00000273167, PARP4, ATP12A, SHISA2, RNF6, AL138966.2, USP12, ENSG00000230641, RASL11A,
GTF3A, CDX2, FLT3, PAN3, FLT1, ENSG00000279393, MTUS2, SLC7A1, UBL3, KATNAL1, ENSG00000289302, ENSG00000225039, UBE2L5, AL353648.1, ENSG00000237637, N4BP2L1, PDS5B, STARD13, AL627232.1, NBEA, DCLK1, CCNA1, SMAD9, UFM1, LINC00571,
LHFPL6, SLC25A15, SUGT1P3, KBTBD6, KBTBD6-DT, KBTBD7, MTRF1, NAA16, RGCC, DGKH, CCDC122, LACC1, SERP2, TSC22D1, ENSG00000225727, GTF2F2, RUBCNL, ESD, SUCLA2-AS1, NUDT15, FNDC3A, AL161421.1, TRIM13, MIR3613, ENSG00000176124,
DLEU2, ENSG00000275559, ENSG00000276089, FAM124A, DHRS12, ENSG00000231856, NEK5, LOC101929657, MRPS31P5, THSD1, DACH1, KLF12, TBC1D4, UCHL3, ENSG00000261553, LMO7, LMO7-AS1, KCTD12, AC000403.1, MYCBP2, LOC127898562, EDNRB, OBI1-AS1, SPRY2, SLITRK5,
GPC5, AL354811.1, ENSG00000289887, ABCC4, DZIP1, UGGT2, HS6ST3, IPO5, FARP1, UBAC2, UBAC2-AS1, ENSG00000203441, CLYBL, ZIC5, AL355338.1, GGACT, TEX30, ARGLU1, ENSG00000272274, LIG4, RAB20, ARHGEF7, AL353704.1, TUBGCP3, ATP11A,
ENSG00000274922, MCF2L, F10-AS2, LAMP1, GRTP1, ADPRHL1, DCUN1D2, SLC9D1, TFDP1, TMEM255B, RASA3, OSGEP, APEX1, PNP, METTL17, SLC39A2, LOC101929718, NDRG2, AL161668.4, TMEM253, HNRNPC, SUPT16H, LOC107984643, TOX4, RAB2B,
SALL2, ABHD4, AC243965.2, AJUBA, ENSG00000258457, ENSG00000259132, CDH24, LOC105370705, SLC7A8, THTPA, AP1G2, AL136419.3, DHRS4L1, CARMIL3, NYNRIN, KHNYN, CBLN3, SDR39U1, ENSG00000258744, ENSG00000257126, LINC01551, AP4S1, STRN3, HECTD1, HEATR5A,
HEATR5A-DT, DTD2, ENSG00000203546, ARHGAP5, ENSG00000258655, NPAS3, EGLN3, SPTSSA, CFL2, NFKBIA, INSM2, NKX2-8, TTC6, TRAPPC6B, FANCM, ENSG00000258568, POLE2, SOS2, NIN, AL133485.3, PYGL, TMX1, PTGER2, ENSG00000289424, ERO1A,
GNPNAT1, GNPNAT1-DT, FERMT2, AL352979.4, DDHD1, DDHD1-DT, LGALS3, PELI2, AL138995.1, TMEM260, NAA30, DACT1, CCDC175, RTN1, SIX6, AL049874.3, SIX1, SIX4, PRKCH, WDR89, LOC105370532, SGPP1, SYNE2, ZBTB25, ZBTB1,
HSPA2, HSPA2-AS1, PLEKHG3, ENSG00000289290, SPTB, ENSG00000288779, CHURC1-FNTB, CHURC1, RAB15, FNTB, MAX, GPHN, PLEKHH1, ARG2, RDH11, RAD51B, ZFP36L1, ENSG00000289626, PLEKHD1, AL157996.2, LOC646548, TTC9, TTC9-DT, ENSG00000259115, ENSG00000275630,
PAPLN, RIOX1, ACOT1, ACOT2, ACOT6, DNAL1, PNMA1, MIR4505, ZNF410, BBOF1, ENTPD5, LTBP2, RPS6KL1, PGF, NEK9, AL049780.2, JDP2, ENSG00000259319, TGFB3, ESRRB, AF111169.2, IRF2BPL, AC007686.3, AC007375.3, ISM2,
NRXN3, CEP128, GALC, KCNK10, SPATA7, PTPN21, AL162171.1, EML5, FOXN3-AS2, TDP1, PSMC1, TC2N, FBLN5, CHGA, ITPK1, LYSET, MOAP1, ENSG00000259066, UBR7, GON7, BTBD7, UNC79, PRIMA1, IFI27L2, PPP4R4,
GSC, ENSG00000285205, CLMN, LINC02292, SYNE3, SYNE3-AS1, PAPOLA, ENSG00000260806, DEGS2, SLC25A29, BEGAIN, DIO3, DIO3OS, MIR1247, PPP2R5C, ENSG00000259088, DYNC1H1, CDC42BPB, TNFAIP2, ENSG00000259717, ENSG00000289917, CKB, KLC1, KIF26A, ENSG00000258748,
INF2, ADSS1, AL583722.2, AKT1, ENSG00000279140, CEP170B, LOC124903398, NUDT14, ENSG00000257622, CRIP2, TMEM121, ENSG00000259425, ENSG00000291163, NIPA1, CYFIP1, MKRN3, UBE3A, ENSG00000271616, ENSG00000291258, LCIIAR, TJP1, AC022613.2, WHAMMP4, ENSG00000289083, ENSG00000289397,
ARHGAP11B-DT, ARHGAP11B, FAN1, MTMR10, ENSG00000259720, LINC02352, KLF13, CHRNA7, EMC7, PGBD4, KATNBL1, EMC4, SLC12A6, LPCAT4, GOLGA8A, GOLGA8B, ENSG00000259280, ENSG00000288808, TSLIG3B, THBS1, GPR176, GPR176-DT, EIF2AK4, ENSG00000137843, ANKRD63,
DISP2, ENSG00000289148, IVD, KNL1, C15orf62, SPINT1, SPINT1-AS1, RHOV, ENSG00000274798, ENSG00000251161, DLL4, INO80, ITPKA, LTK, TYRO3, ENSG00000259838, MGA, JMJD7-PLA2G4B, JMJD7, AC020659.2, ZNF106, ENSG00000260282, CDAN1, TMEM62, WDR76,
EIF3J, EIF3J-DT, SPG11, TRIM69, SORD, AC051619.6, SLC30A4, AC090527.3, SQOR, SEMA6D, DUT, DUT-AS1, FBN1, FBN1-DT, SHC4, EID1, SECISBP2L, SLC27A2, AP4E1, ENSG00000273674, DMXL2, SCG3, LYSMD2, MAPK6-DT, GNB5,
ENSG00000259577, MYO5A, ARPP19, ONECUT1, RAB27A, AC018926.2, PRTG, NEDD4, CGNL1, ALDH1A2, ENSG00000259285, RNF111, MYO1E, FOXB1, ENSG00000289162, RORA, TPM1, ENSG00000259498, APH1B, USP3, USP3-AS1, CIAO2A, ZNF609, ANKDD1A, MTFMT,
CLPX, IGDCC3, SLC24A1, INTS14, SMAD3, AAGAB, IQCH, PAQR5, PAQR5-DT, LRRC49, LARP6, THAP10, CELF6, ENSG00000273025, ARIH1, NEO1, LOXL1, STRA6, CYP1A1, MIR4513, MPI, RPP25, SCAMP5, COMMD4, NEIL1,
ENSG00000275645, AC105137.2, PTPN9, SNX33, ENSG00000187812, ENSG00000291009, UBE2Q2, LINGO1, ENSG00000260776, ENSG00000290665, ENSG00000290666, AC104758.2, TBC1D2B, SH2D7, PSMA4, CHRNA5, CHRNA3, ENSG00000261303, ADAMTS7, CTSH, TMED3, ARNT2, ARNT2-DT, CPEB1, ENSG00000260836
